Compound: Hymorphan
Species: Homo sapiens
Database: DSigDB
Evidence: approved drug, PubChem bioassay activity

Targets (1):
- OPRM1 (opioid receptor mu 1)
